GO term: collagen fibril organization
Species: Mus musculus
Database: Gene Ontology annotations
Description: Any process that determines the size and arrangement of collagen fibrils within an extracellular matrix.
Identifier: GO:0030199
Synonyms: collagen fibril organisation; fibrillar collagen organization
Parent terms: is a extracellular matrix organization
Aspect: biological process
Evidence codes: IBA biological aspect of ancestor; IDA direct assay; IEA electronic annotation; IGI genetic interaction; IMP mutant phenotype; ISO sequence orthology; ISS sequence or structural similarity; NAS non-traceable author statement

Genes annotated directly (61):
- Ddr2 (discoidin domain receptor family, member 2): involved in, IMP PMID:19900459
- P4ha1 (procollagen-proline, 2-oxoglutarate 4-dioxygenase (proline 4-hydroxylase), alpha 1 polypeptide): acts upstream of or within, IMP (occurs in cardiovascular system) PMID:17135260 | involved in, IBA
- Col5a2 (collagen, type V, alpha 2): involved in, IMP PMID:15199158; NAS PMID:29853175; IBA; IEA; 1 more
- Plod3 (procollagen-lysine, 2-oxoglutarate 5-dioxygenase 3): acts upstream of or within, IMP PMID:16467571 | involved in, IBA
- Adamts17 (ADAM metallopeptidase with thrombospondin type 1 motif 17): involved in, IEA
- Anxa2 (annexin A2): acts upstream of or within, IMP PMID:14702107
- Col4a6 (collagen, type IV, alpha 6): involved in, NAS PMID:29853175
- Mkx (mohawk homeobox): acts upstream of or within, IMP (occurs in tail) PMID:20696843
- Tgfbr1 (transforming growth factor, beta receptor I): acts upstream of or within, IMP (occurs in gut) PMID:15993878
- Grem1 (gremlin 1, DAN family BMP antagonist): involved in, IEA; ISO
- Col3a1 (collagen, type III, alpha 1): acts upstream of or within, IMP (occurs in aorta) PMID:9050868 | involved in, IMP (occurs in abdominal aorta) PMID:20587693; IMP PMID:24820199; IMP (part of tissue homeostasis; occurs in dermis) PMID:29551664; IMP (part of tissue homeostasis; occurs in vascular system) PMID:29551664; 5 more
- Adamts19 (ADAM metallopeptidase with thrombospondin type 1 motif 19): involved in, IMP (part of aortic valve morphogenesis) PMID:31844321
- Mmp11 (matrix metallopeptidase 11): acts upstream of or within, IMP PMID:18622425
- Foxc1 (forkhead box C1): acts upstream of or within, IMP PMID:10767326
- Lmx1b (LIM homeobox transcription factor 1 beta): acts upstream of or within, IMP PMID:10660670
- Scx (scleraxis scleraxis bHLH transcription factor): involved in, IMP PMID:18802027
- Optc (opticin): involved in, IMP PMID:29323130; IBA
- Col14a1 (collagen, type XIV, alpha 1): acts upstream of or within, IMP (occurs in ventricle cardiac muscle) PMID:22906538
- Selenon (selenoprotein N): acts upstream of or within, IMP PMID:28106121
- Adamts12 (ADAM metallopeptidase with thrombospondin type 1 motif 12): involved in, IGI with Adamts7 (part of ossification involved in bone maturation; occurs in hindlimb tendon) PMID:29618652; IGI with Adamts12 (part of ossification involved in bone maturation; occurs in hindlimb tendon) PMID:29618652; IEA
- Col11a2 (collagen, type XI, alpha 2): acts upstream of or within, IMP (occurs in tectorial membrane) PMID:10581026; IMP (occurs in limb long bone) PMID:11668593 | involved in, IBA; IEA; ISO
- Pxdn (peroxidasin): involved in, IEA; ISO
- Antxr2 (anthrax toxin receptor 2): acts upstream of or within, IGI with Antxr2 PMID:28604699; IMP PMID:28604699
- Loxl2 (lysyl oxidase-like 2): involved in, ISS; IBA; IEA; ISO
- Col5a1 (collagen, type V, alpha 1): acts upstream of or within, IMP (occurs in embryo) PMID:15383546; IMP (occurs in dermis connective tissue) PMID:15383546; IMP (occurs in dermis connective tissue) PMID:16492673; IGI with Col11a1 (occurs in left ventricle cardiac muscle) PMID:17029294; 6 more | involved in, NAS PMID:29853175; IBA; IEA; ISO
- Ext1 (exostosin glycosyltransferase 1): acts upstream of or within, IMP PMID:19850926
- Col2a1 (collagen, type II, alpha 1): acts upstream of or within, IMP (occurs in articular cartilage) PMID:11171689; IMP PMID:3070812; IMP (occurs in long bone epiphysis) PMID:7276808; IMP (occurs in long bone epiphysis) PMID:7590256; 4 more | involved in, IDA PMID:22248926; IBA; IEA; ISO
- Dpt (dermatopontin): acts upstream of or within, IMP PMID:12230512; IMP (occurs in cornea stroma) PMID:16877395 | involved in, IBA
- Atp7a (ATPase, copper transporting, alpha polypeptide): acts upstream of or within, IMP (occurs in extraembryonic component) PMID:16338116; IMP (occurs in skin) PMID:20889; IMP (occurs in skin) PMID:4808708; IMP (occurs in aorta) PMID:4808708; 2 more
- Zfp469 (zinc finger protein 469): acts upstream of or within, IMP (occurs in skin; has input collagen type I trimer) PMID:34368841; IMP (occurs in cornea stroma; has input collagen type I trimer) PMID:34368841
- Col7a1 (collagen, type VII, alpha 1): involved in, ISO
- Col1a2 (collagen, type I, alpha 2): involved in, NAS PMID:1916105; IBA; ISO; IEA
- P3h1 (prolyl 3-hydroxylase 1): acts upstream of or within, IMP (occurs in skin) PMID:20363744; IMP (occurs in tendon) PMID:20363744
- Col6a1 (collagen, type VI, alpha 1): acts upstream of or within, IMP PMID:25158062; IGI with Col6a1 PMID:28604699
- Comp (cartilage oligomeric matrix protein): acts upstream of or within, IMP PMID:19808781; IMP PMID:24312420; IMP PMID:26746240 | involved in, IDA PMID:22573329
- Tgfb2 (transforming growth factor, beta 2): involved in, ISS; IEA; ISO
- Fkbp10 (FK506 binding protein 10): acts upstream of or within, IMP (occurs in bone; has input collagen type I trimer) PMID:24777781; IMP (occurs in bone) PMID:28206698
- Col11a1 (collagen, type XI, alpha 1): acts upstream of or within, IGI with Col5a1 (occurs in left ventricle cardiac muscle) PMID:17029294; IGI with Col5a1 (occurs in right ventricle cardiac muscle) PMID:17029294; IGI with Col5a1 (occurs in heart valve) PMID:17029294; IMP (occurs in left ventricle cardiac muscle) PMID:17029294; 12 more | involved in, IBA; IEA
- Col4a1 (collagen, type IV, alpha 1): involved in, NAS PMID:29853175
- Ero1a (endoplasmic reticulum oxidoreductase 1 alpha): acts upstream of or within, IMP PMID:28106121
- Cyp1b1 (cytochrome P450, family 1, subfamily b, polypeptide 1): involved in, IMP PMID:23979599
- Foxc2 (forkhead box C2): acts upstream of or within, IMP PMID:10767326
- Sfrp2 (secreted frizzled-related protein 2): acts upstream of or within, IMP PMID:19079247
- Nf1 (neurofibromin 1): acts upstream of or within, IMP (occurs in dermis) PMID:10383727
- P3h4 (prolyl 3-hydroxylase family member 4 (non-enzymatic)): involved in, IMP PMID:27119146; IBA
- Vps33b (vacuolar protein sorting 33B): acts upstream of or within, IMP PMID:27435297
- Serpinf2 (serine (or cysteine) peptidase inhibitor, clade F, member 2): involved in, IMP PMID:17958745
- Col4a5 (collagen, type IV, alpha 5): involved in, NAS PMID:29853175
- Col1a1 (collagen, type I, alpha 1): involved in, NAS PMID:1916105; IBA; ISO; IEA
- Adamts2 (ADAM metallopeptidase with thrombospondin type 1 motif 2): acts upstream of or within, IMP PMID:16556917 | involved in, IEA
- Lox (lysyl oxidase): acts upstream of or within, IMP PMID:26700732 | involved in, IBA; ISO; IEA
- Col4a3 (collagen, type IV, alpha 3): involved in, NAS PMID:29853175
- Tnxb (tenascin XB): acts upstream of or within, IMP PMID:11925569; IMP PMID:15194424
- Vipas39 (VPS33B interacting protein, apical-basolateral polarity regulator, spe-39 homolog): acts upstream of or within, IMP PMID:27435297
- Col4a4 (collagen, type IV, alpha 4): involved in, NAS PMID:29853175
- Adamts7 (ADAM metallopeptidase with thrombospondin type 1 motif 7): involved in, IGI with Adamts7 (part of ossification involved in bone maturation; occurs in hindlimb tendon) PMID:29618652; IGI with Adamts12 (part of ossification involved in bone maturation; occurs in hindlimb tendon) PMID:29618652; IEA
- Serpinh1 (serine (or cysteine) peptidase inhibitor, clade H, member 1): acts upstream of or within, IMP PMID:10995453; IMP (occurs in intervertebral disc) PMID:22492985 | involved in, IBA
- Mia3 (MIA SH3 domain ER export factor 3): acts upstream of or within, IMP PMID:21606205
- Acan (aggrecan): acts upstream of or within, IMP PMID:3070812
- Adamts14 (ADAM metallopeptidase with thrombospondin type 1 motif 14): acts upstream of or within, IDA PMID:11741898
- Col4a2 (collagen, type IV, alpha 2): involved in, NAS PMID:29853175

Genes annotated directly: involved in, IBA (8):
- Plod2 (procollagen lysine, 2-oxoglutarate 5-dioxygenase 2)
- Loxl3 (lysyl oxidase-like 3)
- Plod1 (procollagen-lysine, 2-oxoglutarate 5-dioxygenase 1)
- Scara3 (scavenger receptor class A, member 3)
- Crtap (cartilage associated protein)
- Loxl4 (lysyl oxidase-like 4)
- Loxl1 (lysyl oxidase-like 1)
- Col28a1 (collagen, type XXVIII, alpha 1)

Complexes and other annotated entities (10):
- Collagen type V trimer variant 1: involved in, NAS PMID:29853175
- Collagen type IV trimer variant 2: involved in, NAS PMID:29853175
- Collagen type I trimer: involved in, NAS PMID:1916105
- Collagen type V trimer variant 2: involved in, NAS PMID:29853175
- Collagen type III trimer: involved in, NAS PMID:29853175
- Collagen type V trimer variant 3: involved in, NAS PMID:29853175
- Collagen type IV trimer variant 1: involved in, NAS PMID:29853175
- Collagen type II trimer: involved in, IDA PMID:22248926
- Thrombospondin 5 complex: involved in, IDA PMID:22573329
- Collagen type IV trimer variant 3: involved in, NAS PMID:29853175
